Disease: Sorsby's fundus dystrophy
Species: Caenorhabditis elegans
Database: Alliance of Genome Resources disease annotations
Description: A hereditary retinal dystrophy that is characterized by loss of central vision as a result of macular disease by the fourth to fifth decade and peripheral visual loss in late life, and that has material basis in autosomal dominant inheritance of heterozygous mutation in the TIMP metallopeptidase inhibitor 3 (TIMP3) gene on chromosome 22q12.
Identifier: DOID:0090114
Synonyms: Fundus Dystrophy, Pseudoinflammatory, of Sorsby; Macular Dystrophy, Hemorrhagic; SFD; Sorsby fundus dystrophy; TIMP3-RELATED CONDITION; TIMP3-RELATED DISORDERS
Parent terms: is a autosomal dominant disease; is a macular degeneration; is a hereditary retinal dystrophy
Evidence codes: IEA electronic annotation

Associated genes (1):
- cri-2 (Putative metalloproteinase inhibitor tag-225): implicated via orthology, IEA based on TIMP3 (Hsa), Timp3 (Mmu)
